Organism: Homo sapiens
Source: Enrichr library Rare Diseases AutoRIF ARCHS4 Predictions
Set type: genes associated with a disease
Resource: https://amp.pharm.mssm.edu/geneshot/

Genes (200):
STIL, RACGAP1, RCC2, WDR5, RFWD3, WDHD1, RUMY4, DEPDC1, PARP1, INCENP, CSE1L, KIF4A, TSR1, ABCE1, CCNB1, DTL, CEP85, PCNA, MTHFD1, SPAG5, SKA3, BUB1, NCAPG, FEN1, FBXO5,
TRIM28, LARP1, NCAPH, CDC45, TICRR, BRCA1, PRC1, RUMY3, LMNB2, SUPT16H, NUP153, HMMR, RAD51AP1, EPRS1, HEATR1, SSRP1, RAD54L, RFC3, NUSAP1, HJURP, RCC1, LMNB1, HCFC1, BLM, LIG1,
DHFR, SRSF1, KIF15, GCN1, MYBBP1A, RRM1, TFDP1, CCT6A, HSPA9, HDGF, DKC1, TTK, GMPS, KNTC1, ILF3, ETF1, MCM3, CCT5, POLD1, CAD, KIF22, MDC1, NDC1, NUP205, PA2G4,
NEMP1, FANCI, TOPBP1, CTPS1, CDC25C, SMC2, NOP14, CCT7, ATAD2, MASTL, KIF23, MSH2, CDCA8, MCM2, CDCA5, SYNCRIP, CCNA2, CDCA2, ZWINT, MKI67, IPO5, PAICS, KIF14, NSD2, NONO,
DHX15, ESPL1, VARS1, GINS1, BUB1B, RRP1B, PTBP1, CNOT1, UBA2, IPO7, AURKB, STIP1, HNRNPU, KPNB1, TTF2, NUP155, ARHGAP11A, CDC20, TPX2, TPR, CCT4, KIF2C, MCM7, MAD2L1, POLA1,
HASPIN, CKAP5, XRCC5, XPO5, TRAP1, HNRNPF, IQGAP3, CDC25A, SERBP1, HSPD1, HNRNPL, KIFC1, CIP2A, SMC1A, SNRNP200, RRM2, MCM4, TMPO, XPOT, CCNF, SHCBP1, MELK, DDX21, E2F1, G3BP1,
NOLC1, XPO1, FOXM1, CHAF1A, PFAS, NUP210, EIF4G1, TIMELESS, ASPM, GART, RAD18, KHSRP, SMARCC1, CDC6, HNRNPAB, MCM5, NAA50, NCAPD3, SRPK1, CCT3, KIF20A, EIF3B, DHX9, TARS1, ANAPC1,
MCM10, CENPU, MDN1, ECT2, AHCY, ORC1, TOP2A, EXO1, DARS2, NUP188, NPM1, SF3B3, POLE, PLK4, KIF11, PRKDC, E2F8, MYBL2, LRPPRC, HNRNPA2B1, SMC4, IARS1, NCAPD2, NCAPG2, PRPF8

Gene list: Anemia due to Adenosine triphosphatase deficiency
